# phosphoenolpyruvate carboxykinase (GTP) activity (GO:0004613)

Organism: Mus musculus
Source: miEAA, GO Annotations indirect mature

microRNAs (10):
- mmu-miR-329-3p
- mmu-miR-342-3p
- mmu-miR-362-3p
- mmu-miR-377-3p
- mmu-miR-466f-3p
- mmu-miR-466i-3p
- mmu-miR-466q
- mmu-miR-467f
- mmu-miR-669c-3p
- mmu-miR-7001-3p
